Organism: Homo sapiens
Source: Enrichr library DisGeNET
Set type: genes associated with a disease
Resource: https://www.disgenet.org

Genes (14):
TFRC PTPRZ1 IL1B MUC1 TFF1 CDH1 WNT1 CDKN1B PRKAA1 CCL20 IFNGR1 TIMP1 CCR6 PSCA

Set: Helicobacter Infections
